Relations of Homo sapiens IQCG in curated interaction databases, through Pathway Commons

IQCG interacts with BAG6 (IntAct/BioGRID/HPRD) [PMID 16169070]; CALM1 (IntAct/BioGRID) [PMID 32296183]; CALM2 (IntAct/BioGRID) [PMID 32296183]; CALM3 (IntAct/BioGRID) [PMID 32296183]; GSK3B (IntAct/BioGRID) [PMID 21900206]; HNRNPA1L2 (IntAct/BioGRID) [PMID 30021884]; HRAS (BioGRID) [PMID 30639242]; TP53 (BioGRID) [PMID 32807901].
IQCG is in a complex with CCDC65 (IntAct) [PMID 14681455, 37258679]; DRC1 (IntAct) [PMID 14681455, 37258679]; DRC3 (IntAct) [PMID 14681455, 37258679]; DRC7 (IntAct) [PMID 14681455, 37258679]; EFCAB2 (IntAct) [PMID 14681455, 37258679]; FBXL13 (IntAct) [PMID 14681455, 37258679]; GAS8 (IntAct) [PMID 14681455, 37258679]; IQCA1 (IntAct) [PMID 14681455, 37258679]; IQCD (IntAct) [PMID 14681455, 37258679]; TCTE1 (IntAct) [PMID 14681455, 37258679].